# RNA (guanine-N7)-methylation

Organism: Xenopus laevis
Source: Gene Ontology annotations
Aspect: biological process
Evidence codes: IEA electronic annotation

The addition of a methyl group to the N7 atom in the base portion of a guanine nucleotide residue in an RNA molecule.

Genes annotated directly (1):
- wdr4.S (WD repeat domain 4 S homeolog): acts upstream of or within, IEA

Further genes annotated to more specific terms (2):
bud23.L mettl1.L

Identifier: GO:0036265
Parent terms: is a RNA methylation
Child terms with annotated genes: rRNA (guanine-N7)-methylation (1); tRNA (guanine-N7)-methylation (2)
